GO term: positive regulation of non-canonical NF-kappaB signal transduction
Species: Danio rerio
Database: Gene Ontology annotations
Description: Any process that activates or increases the frequency, rate or extent of the non-canonical NF-kappaB cascade.
Identifier: GO:1901224
Synonyms: activation of non-canonical NF-KB signaling; activation of noncanonical NF-kappaB signaling; activation of noncanonical nuclear factor kappaB (NF-kappaB) pathway; positive regulation of NIK/NF-kappaB cascade; positive regulation of NIK/NF-kappaB signaling; positive regulation of non-canonical NF-KB signaling
Parent terms: is a regulation of non-canonical NF-kappaB signal transduction; is a positive regulation of intracellular signal transduction
Regulates: positively regulates non-canonical NF-kappaB signal transduction
Aspect: biological process
Evidence codes: IBA biological aspect of ancestor; IGI genetic interaction; IMP mutant phenotype

Genes annotated directly (7):
- myd88 (MYD88 innate immune signal transduction adaptor): acts upstream of or within, IMP PMID:32078678
- sharpin (SHANK-associated RH domain interacting protein): involved in, IBA
- c1qtnf13 (C1q and TNF related 13): involved in, IBA
- si:ch1073-75o15.3 (si:ch1073-75o15.3): acts upstream of or within, IGI with sting1 PMID:29942316
- shrprbck1r (sharpin and rbck1 related): involved in, IBA
- ddx41 (DEAD-box helicase 41): acts upstream of or within, IGI with sting1 PMID:29942316
- sting1 (stimulator of interferon response cGAMP interactor 1): acts upstream of or within, IGI with ddx41 PMID:29942316
